Perineurioma
Homo sapiens, Enrichr library DisGeNET

Set type: genes associated with a disease
Resource: https://www.disgenet.org

Genes (19):
ADD3 ALK BCL6 BRAF CDKN2A DERL2 EED FOXR2 NF1 NF2 PEG10 RTL1 RTN1 RTN4 SETMAR SPECC1 SUZ12 TP53 ZFYVE9
